Organism: Caenorhabditis elegans
Source: WormEnrichr library Coexpression Predicted GO Biological Process 2018
Set type: genes predicted for the term from their co-expression with genes already linked to it

Genes (174):
nars-1, nsun-5, xpa-1, mrpl-47, isy-1, prde-1, popl-5, daf-41, rrp-1, ddb-1, daf-31, dars-1, gldi-1, fars-3, tsen-34, mrps-6, elpc-4, B0024.11, exo-3, tin-10, cox-15, lpd-7, metl-1, rpl-11.1, dnj-15,
tag-151, acl-11, znf-593, coq-5, mars-1, mrpl-23, dro-1, K02F3.12, K10C3.5, eif-2beta, Y39B6A.34, erfa-1, fdps-1, ddl-3, elpc-3, nduv-2, rpl-14, atad-3, exos-7, pas-7, lpd-8, K05C4.5, W09C5.1, C11D2.4, mtrf-1L,
cct-4, psme-3, toe-1, ocrl-1, F45G2.9, pro-2, mals-1, nubp-1, met-2, prmt-1, dkc-1, nud-1, C43E11.9, emg-1, nsun-1, mppb-1, elpc-1, mrps-15, mrpl-41, msh-6, rps-16, sod-2, lsm-6, mtr-4, T23D8.3,
pas-2, F10B5.2, mrps-24, parn-1, mdt-20, rpl-22, mrps-21, chin-1, rrf-3, ZK1127.5, qars-1, C17G10.1, exos-3, znf-622, Y53C12B.1, cku-70, idi-1, tufm-2, pars-1, natb-1, cps-6, mut-14, mrps-11, mlst-8, mrps-2,
iars-2, cyn-13, rps-19, Y45F10D.7, coa-6, ubh-4, rpl-35, C11D2.7, K12H4.3, puf-12, mrpl-58, dnc-2, him-3, ciao-1, mut-7, F52C6.3, rps-3, prdx-6, tin-13, mrps-17, cep-1, F52C12.2, tac-1, lpd-6, mrps-18B,
mrpl-11, ZK1127.4, timm-23, mtss-1, rrsr-1, eif-3.F, dhod-1, oxy-4, aos-1, mtcu-1, coq-2, rpl-10L, C16A3.6, exos-4.2, mrpl-13, alkb-8, nol-9, ruvb-2, tbcd-1, E02H1.1, tmem-208, mrps-12, rpc-25, prp-18, dis-3,
fkb-6, ife-1, nobh-1, prmt-5, Y48B6A.13, F52C12.6, exos-9, sart-3, R74.7, parg-1, nol-16, figl-1, pro-1, djr-1.1, abcf-3, F56D2.2, rbd-1, eif-3.B, mrpl-24, iars-1, vars-1, riok-2, htp-3, mrpl-39

Gene set: gene expression (GO:0010467)
